Disease: angiomyolipoma
Species: Homo sapiens
Database: Alliance of Genome Resources disease annotations
Description: A cell type benign neoplasm that is primarily located in the kidneys but may be found in the lungs, liver or other organs and is derived from perivascular epithelioid cells.
Identifier: DOID:3314
Synonyms: angiomyolipomas
Parent terms: is a cell type benign neoplasm; is a perivascular epithelioid cell tumor; is a Adipose Tissue Neoplasms
Child terms with annotated genes: hepatic angiomyolipoma (1); kidney angiomyolipoma (1)
Evidence codes: IAGP association of genotype and phenotype; IEP expression pattern

Associated genes (5):
- STAT3 (signal transducer and activator of transcription 3): marker, IEP PMID:15994429
- OGG1 (8-oxoguanine DNA glycosylase): marker, IEP PMID:19265534 | implicated, IAGP PMID:17932460
- STAT1 (signal transducer and activator of transcription 1): marker, IEP PMID:15994429
- PTEN (phosphatase and tensin homolog): marker, IEP PMID:22737271
- TSC2 (TSC complex subunit 2): marker, IEP PMID:19265534

Shown not to apply (1):
- OGG1 : not implicated, IAGP PMID:17932460

Further genes annotated to more specific terms (1):
- MTOR (mechanistic target of rapamycin kinase)
